Organism: Mus musculus
Source: miEAA, GO Annotations indirect mature

microRNAs (1):
mmu-miR-181b-5p

microRNA set: GTP cyclohydrolase I activity (GO:0003934)
